GO term: mast cell secretagogue receptor activity
Species: Mus musculus
Database: Gene Ontology annotations
Description: Combining with basic secretagogues to initiate pseudo-allergic reactions in mast cells.
Identifier: GO:1990595
Parent terms: is a G protein-coupled receptor activity
Aspect: molecular function
Evidence codes: IDA direct assay; ISO sequence orthology

Genes annotated directly (1):
- Mrgprb2 (MAS-related GPR, member B2): enables, IDA PMID:25517090; ISO

Genes annotated directly: enables, ISO (12):
Mrgprb5 Mrgprb8 Mrgprb3 Mrgpra3 Mrgpra2a Mrgprb4 Mrgprb1 Mrgpra8 Mrgpra9 Mrgpra4 Mrgprx2 Mrgpra5
